# MP_INCREASED_RETINA_GANGLION_CELL_NUMBER

Organism: Mus musculus
Source: MSigDB 2026.2.Mm, Mammalian Phenotype Ontology

greater number of ganglion neurons located in the innermost nuclear layer of the retina of that receive visual information from photoreceptors via various intermediate cells such as bipolar cells, amacrine cells, and horizontal cells; axons from these cells form the optic nerve and connect mainly to the lateral geniculate nucleus (LGN) and to the suprachiasmatic nucleus in the brain

Members (8):
- Dscam (DS cell adhesion molecule)
- Gdf11 (growth differentiation factor 11)
- Ncam1 (neural cell adhesion molecule 1)
- Neurod1 (neurogenic differentiation 1)
- Panx1 (pannexin 1)
- Pdcd1 (programmed cell death 1)
- Ptf1a (pancreas specific transcription factor, 1a)
- Rorb (RAR-related orphan receptor beta)

Exact source: MP:0002983
